Organism: Drosophila melanogaster
Source: Alliance of Genome Resources curated wild-type expression

Genes expressed here (2):
- lov (jim lovell): (embryonic stage 15, immunohistochemistry) PMID:23620738
- Root (Rootletin): (larval stage, in situ reporter) PMID:17875208

Further genes annotated to more specific terms (24):
- Klp64D (Kinesin-like protein at 64D)
- ato (atonal)
- fend (forked end)
- sr (stripe)
- betaTub56D (beta-Tubulin at 56D)
- dila (dilatory)
- Ilk (Integrin linked kinase)
- betaTub60D (beta-Tubulin at 60D)
- cora (coracle)
- salm (spalt major)
- Doc1 (Dorsocross1)
- rho (rhomboid)
- CAP (CAP)
- Kap3 (Kinesin associated protein 3)
- robo1 (roundabout 1)
- Doc3 (Dorsocross3)
- pros (prospero)
- tau (tau)
- Doc2 (Dorsocross2)
- pinta (prolonged depolarization afterpotential (PDA) is not apparent)
- nub (nubbin)
- tx (taxi)
- Eaat2 (Excitatory amino acid transporter 2)
- ninaG (ninaG)

Structure: pentascolopidial chordotonal organ
A chordotonal organ containing 5 scolopidia.
Identifier: FBbt:00007237
Parent terms: is a chordotonal organ
Child terms with annotated genes: abdominal lateral pentascolopidial chordotonal organ lch5 (24)
